microRNA set: regulation of postsynaptic membrane neurotransmitter receptor levels (GO:0099072)
Species: Rattus norvegicus
Database: miEAA, GO Annotations indirect mature

microRNAs (1):
- rno-miR-1-3p
